Organism: Homo sapiens
Source: miEAA, NPInter mature

microRNAs (42):
- hsa-miR-103a-2-5p
- hsa-miR-1251-5p
- hsa-miR-146a-3p
- hsa-miR-146b-5p
- hsa-miR-154-3p
- hsa-miR-186-3p
- hsa-miR-196b-3p
- hsa-miR-200b-5p
- hsa-miR-200c-3p
- hsa-miR-202-3p
- hsa-miR-217-5p
- hsa-miR-219a-5p
- hsa-miR-22-3p
- hsa-miR-300
- hsa-miR-302a-3p
- hsa-miR-302b-3p
- hsa-miR-302d-3p
- hsa-miR-302e
- hsa-miR-340-5p
- hsa-miR-372-3p
- hsa-miR-373-3p
- hsa-miR-374a-3p
- hsa-miR-377-3p
- hsa-miR-381-3p
- hsa-miR-382-5p
- hsa-miR-384
- hsa-miR-429
- hsa-miR-4458
- hsa-miR-4500
- hsa-miR-488-3p
- hsa-miR-506-3p
- hsa-miR-520a-5p
- hsa-miR-520b-3p
- hsa-miR-520c-3p
- hsa-miR-520d-5p
- hsa-miR-520e-3p
- hsa-miR-520f-3p
- hsa-miR-526b-3p
- hsa-miR-532-3p
- hsa-miR-5590-3p
- hsa-miR-665
- hsa-miR-7153-5p

microRNA set: MIR4720
